Organism: Sus scrofa
Source: TISSUES (Jensen lab), knowledge channel; confidence from 1 to 5
Aspect: BrendaTissueOBO

Genes annotated directly (1):
- PKIA (cAMP-dependent protein kinase inhibitor alpha): confidence 4, UniProtKB-RC

Term: myocardium
The middle and thickest layer of the heart wall, composed of cardiac muscle.
Identifier: BTO:0000901
Parent terms: is a cardiac muscle
